Organism: Homo sapiens
Source: Gene Ontology annotations
Aspect: molecular function
Evidence codes: IBA biological aspect of ancestor; IDA direct assay; IEA electronic annotation; TAS traceable author statement

Genes annotated directly (10):
- AADAC: enables, IDA (has input 2-acetamidofluorene) PMID:2043131; IDA (has input 2-acetamidofluorene) PMID:8063807; IDA PMID:9665742; TAS
- HDAC10: enables, IDA PMID:28516954; IBA
- MACROD1 (mono-ADP ribosylhydrolase 1): enables, IDA PMID:21257746; IEA
- MACROD2 (mono-ADP ribosylhydrolase 2): enables, IDA PMID:21257746; IEA
- NDST1 (N-deacetylase and N-sulfotransferase 1): enables, IBA; IEA
- NDST2 (N-deacetylase and N-sulfotransferase 2): enables, IBA; IEA
- NDST3 (N-deacetylase and N-sulfotransferase 3): enables, IBA
- NDST4 (N-deacetylase and N-sulfotransferase 4): enables, IBA; IEA
- SIRT1 (sirtuin 1): enables, IDA PMID:18203716; IEA
- YDJC: enables, IBA

Further genes annotated to more specific terms (27):
ADPRS, AMDHD2, CES1, CES2, ESD, HDAC1, HDAC11, HDAC2, HDAC3, HDAC4, HDAC5, HDAC6, HDAC7, HDAC8, HDAC9, MIER1, MIER2, MTA2, OARD1, PIGL, SIRT2, SIRT3, SIRT4, SIRT5, SIRT6,
SIRT7, SUDS3

GO term: deacetylase activity
Catalysis of the hydrolysis of an acetyl group from a substrate molecule.
Identifier: GO:0019213
Parent terms: is a deacylase activity
Child terms with annotated genes: N-acetylglucosaminylphosphatidylinositol deacetylase activity (1); N-acetylglucosamine-6-phosphate deacetylase activity (1); protein lysine deacetylase activity (22); methylumbelliferyl-acetate deacetylase activity (3); acetylputrescine deacetylase activity (1); acetylspermidine deacetylase activity (1); N-acetylglucosamine deacetylase activity (3); O-acetyl-ADP-ribose deacetylase activity (4); heparan sulfate N-deacetylase activity (4)
